# SULT2A1

Organism: Homo sapiens
Source: miEAA, NPInter mature

microRNAs (18):
hsa-miR-1185-5p, hsa-miR-1261, hsa-miR-1264, hsa-miR-146a-3p, hsa-miR-184, hsa-miR-200c-3p, hsa-miR-205-3p, hsa-miR-2115-3p, hsa-miR-214-3p, hsa-miR-30a-3p, hsa-miR-30d-3p, hsa-miR-30e-3p, hsa-miR-3145-3p, hsa-miR-3163, hsa-miR-383-5p, hsa-miR-4257, hsa-miR-454-3p, hsa-miR-550a-3p
